GO Biological Process Annotations 2015
Organism: Homo sapiens
Source: Harmonizome

## pre-b cell differentiation
The process in which a precursor cell type acquires the specialized features of a pre-B cell. Pre-B cells follow the pro-B cell stage of immature B cell differentiation and undergo rearrangement of heavy chain V, D, and J gene segments. (Gene Ontology, GO_0002329)
Genes: ATP11C, LRRC8A

## olfactory placode formation
The formation of a thickening of the neural ectoderm in the head region of the vertebrate embryo which develops into the olfactory region of the nasal cavity. (Gene Ontology, GO_0030910)
Genes: AXIN1, POU2F1, PROX1, SIX1, SIX4, SOX2

## snorna 3'-end processing
Any process involved in forming the mature 3' end of a snoRNA molecule. (Gene Ontology, GO_0031126)
Genes: DKC1, EXOSC2, EXOSC3, FBL

## fmn metabolic process
The chemical reactions and pathways involving FMN, riboflavin 5'-(dihydrogen phosphate), a coenzyme for a number of oxidative enzymes including NADH dehydrogenase. (Gene Ontology, GO_0046444)
Genes: RFK

## cortisol metabolic process
The chemical reactions and pathways involving cortisol, the steroid hormone 11-beta-17,21-trihydroxypregn-4-ene-3,20-dione. Cortisol is synthesized from cholesterol in the adrenal gland and controls carbohydrate, fat and protein metabolism and has anti-inflammatory properties. (Gene Ontology, GO_0034650)
Genes: CACNA1H, CYP11B1, CYP11B2

## dutp metabolic process
The chemical reactions and pathways involving dUTP, deoxyuridine (5'-)triphosphate. (Gene Ontology, GO_0046080)
Genes: DUT

## propylene metabolic process
The chemical reactions and pathways involving propylene, an alkene produced by catalytic or thermal cracking of hydrocarbons or as a by-product of petroleum refining. It is used mainly in the preparation of alkylates for gasoline and in the production of polypropylene, acrylonitrile, propylene oxide and a number of other industrial chemicals. (Gene Ontology, GO_0018964)
Genes: GRIN1

## starch metabolic process
The chemical reactions and pathways involving starch, the most important reserve polysaccharide in plants. It is a glucan consisting of two components, amylose and amylopectin, which are both glucose homopolymers. Starch is synthesized as a temporary storage form of carbon and can be catabolized to produce sucrose. (Gene Ontology, GO_0005982)
Genes: MGAM

## basal protein localization
Any process in which a protein is transported to, or maintained in, basal regions of the cell. (Gene Ontology, GO_0045175)
Genes: ERBIN, NCKAP1

## mitotic dna replication checkpoint
A cell cycle checkpoint that acts during a mitotic cell cycle and prevents the initiation of mitosis until DNA replication is complete, thereby ensuring that progeny inherit a full complement of the genome. (Gene Ontology, GO_0033314)
Genes: CLSPN, HUS1, HUS1B, NAE1, TICRR

## regulation of rrna processing
Any process that modulates the frequency, rate or extent of rRNA processing. (Gene Ontology, GO_2000232)
Genes: NUDT16, SHQ1

## formamide metabolic process
The chemical reactions and pathways involving formamide, the simplest amide, HCONH2, derived from formic acid. (Gene Ontology, GO_0043606)
Genes: AMDHD1, FTCD, HAL, UROC1

## cell gliding
Cell motility that results in the smooth movement of a cell along a solid surface. (Gene Ontology, GO_0071976)
Genes: MYO1G

## synaptic vesicle targeting
The process in which synaptic vesicles are directed to specific destination membranes, mediated by molecules at the vesicle membrane and target membrane surfaces. (Gene Ontology, GO_0016080)
Genes: NLGN1, PSEN1, SCRIB, SEPTIN5

## dttp metabolic process
The chemical reactions and pathways involving dTTP, deoxyribosylthymine triphosphate. (Gene Ontology, GO_0046075)
Genes: CMPK2, DTYMK, TBPL1, TYMS

## snrna modification
The covalent alteration of one or more nucleotides within snRNA, resulting in a change in the properties of the snRNA. (Gene Ontology, GO_0040031)
Genes: DKC1, MEPCE

## cdp metabolic process
The chemical reactions and pathways involving CDP, cytidine (5'-)diphosphate. (Gene Ontology, GO_0046704)
Genes: CMPK1

## thymine metabolic process
The chemical reactions and pathways involving thymine, 5-methyluracil, one of the two major pyrimidine bases present (as thymidine) in DNA but not found in RNA other than (as ribothymidine) in transfer RNA, where it is a minor base. (Gene Ontology, GO_0019859)
Genes: ALDH6A1, DPYD, DPYS

## trna 3'-end processing
The process in which the 3' end of a pre-tRNA molecule is converted to that of a mature tRNA. (Gene Ontology, GO_0042780)
Genes: ELAC1, ELAC2, PTCD1, TRNT1

## polyphosphate metabolic process
The chemical reactions and pathways involving a polyphosphate, the anion or salt of polyphosphoric acid. (Gene Ontology, GO_0006797)
Genes: MINPP1

## formaldehyde metabolic process
The chemical reactions and pathways involving formaldehyde (methanal, H2C=O), a colorless liquid or gas with a pungent odor, commonly used as a fixative or an antibacterial agent. (Gene Ontology, GO_0046292)
Genes: ADH5, ESD, KDM3A

## dcdp metabolic process
The chemical reactions and pathways involving dCDP, deoxycytidine 5'-diphosphate. (Gene Ontology, GO_0046062)
Genes: CMPK1

## dna replication preinitiation complex assembly
The aggregation, arrangement and bonding together of a set of components to form the DNA replication preinitiation complex, a protein-DNA complex that is assembled at eukaryotic DNA replication origins immediately prior to the initiation of DNA replication, by the assembly of additional proteins onto an existing prereplicative complex. (Gene Ontology, GO_0071163)
Genes: CDC45

## islet amyloid polypeptide processing
The formation of mature islet amyloid polypeptide (IAPP) by posttranslational processing of pro-islet amyloid polypeptide (pro-IAPP). (Gene Ontology, GO_0034231)
Genes: PCSK2

## nuclear dna replication
The DNA-dependent DNA replication that occurs in the nucleus of eukaryotic organisms as part of the cell cycle. (Gene Ontology, GO_0033260)
Genes: RPA4, SLBP, ZNF830

## cell cycle dna replication
The DNA-dependent DNA replication that takes place as part of the cell cycle. (Gene Ontology, GO_0044786)
Genes: RPA4, SLBP, ZNF830, ZPR1

## depurination
The disruption of the bond between the sugar in the backbone and the A or G base, causing the base to be removed and leaving a depurinated sugar. (Gene Ontology, GO_0045007)
Genes: MPG, MUTYH, OGG1

## pteridine metabolic process
The chemical reactions and pathways involving pteridine, pyrazino(2,3-dipyrimidine), the parent structure of pterins and the pteroyl group. (Gene Ontology, GO_0019889)
Genes: SPR

## enkephalin processing
The formation of mature enkephalin, a pentapeptide hormone involved in regulating pain and nociception in the body by proteolytic processing of enkephalin propeptide. (Gene Ontology, GO_0034230)
Genes: PCSK2

## replication fork arrest
Any process that stops, prevents, or reduces the frequency, rate or extent of DNA replication by impeding the progress of the DNA replication fork. (Gene Ontology, GO_0043111)
Genes: CDK9

